# Hepatic stellate cell, Undefined

Organism: Mus musculus
Source: CellMarker 2.0
Tissue: Undefined
Condition: normal

Marker genes (3):
- Spn (sialophorin): experiment (PMID 31996681)
- Itga2b (integrin alpha 2b): reported as CD41; experiment (PMID 31996681)
- Ptprc (protein tyrosine phosphatase receptor type C): experiment (PMID 31996681)

Cell Ontology: CL:0000632
Papers: Single-cell transcriptomics identifies CD44 as a marker and regulator of endothelial to haematopoietic transition. Nature communications 2020 (PMID 31996681)
